disorganized mitochondrial cristae
Mus musculus, Mouse Genome Informatics, Mammalian Phenotype annotations of single-gene genotypes

derangement of the pattern of the inward folds of the mitochondrial inner membrane

Identifier: MP:0011636
Synonyms: disorganised mitochondrial cristae
Parent terms: is a abnormal mitochondrial crista morphology

Genes whose perturbation gives this phenotype (18):
- Ak2 (adenylate kinase 2): Ak2<Gt(OST495245)Lex>/Ak2<Gt(OST495245)Lex> PMID:33571905
- Chchd2 (coiled-coil-helix-coiled-coil-helix domain containing 2): Chchd2<tm1Noha>/Chchd2<tm1Noha> PMID:33631794
- Clpp (caseinolytic mitochondrial matrix peptidase proteolytic subunit): Clpp<Gt(IST11134F10)Tigm>/Clpp<Gt(IST11134F10)Tigm> PMID:23851121; Clpp<Gt(IST13563G11)Tigm>/Clpp<Gt(IST13563G11)Tigm> PMID:23851121
- Dnajc11 (DnaJ heat shock protein family (Hsp40) member C11): Dnajc11<spc>/Dnajc11<spc> PMID:25111180
- Gt(ROSA)26Sor (gene trap ROSA 26, Philippe Soriano): Gt(ROSA)26Sor<tm1(H1/tetO-RNAi:Fxn)Dhg>/Gt(ROSA)26Sor<+> PMID:29257745
- Hat1 (histone aminotransferase 1): Hat1<tm1.1Mrpa>/Hat1<tm1.1Mrpa> PMID:31290578
- Hspd1 (heat shock protein 1 (chaperonin)): Hspd1<Gt(OST171441)Lex>/Hspd1<+> PMID:23466696
- Opa1 (OPA1, mitochondrial dynamin like GTPase): Opa1<tm1.1Geno>/Opa1<+> PMID:23250881
- Polg2 (polymerase (DNA directed), gamma 2, accessory subunit): Polg2<tm1.1Wcc>/Polg2<tm1.1Wcc> PMID:23197651
- Pten (phosphatase and tensin homolog): Pten<tm1.1Yxy>/Pten<tm1.1Yxy> PMID:29969932
- Rangrf (RAN guanine nucleotide release factor): Rangrf<tm1.1Tke>/Rangrf<tm1.1Tke> PMID:35533905
- Rnaseh1 (ribonuclease H1): Rnaseh1<tm1Crh>/Rnaseh1<tm1Crh> PMID:12667461
- Sod1 (superoxide dismutase 1, soluble): Sod1<tm1Leb>/Sod1<tm1Leb> PMID:25036096
- Tfam (transcription factor A, mitochondrial): Tfam<tm1.1Lrsn>/Tfam<tm1.1Lrsn> PMID:9500544
- Tmem70 (transmembrane protein 70): Tmem70<tm1a(KOMP)Wtsi>/Tmem70<tm1a(KOMP)Wtsi> PMID:28173120
- Tyk2 (tyrosine kinase 2): Tyk2<tm1Shmd>/Tyk2<tm1Shmd> PMID:23217260
- Wdr81 (WD repeat domain 81): Wdr81<nur5>/Wdr81<nur5> PMID:23595742
- Zfp516 (zinc finger protein 516): Zfp516<Gt(A044B05)Wrst>/Zfp516<Gt(A044B05)Wrst> PMID:25578880
